# carbohydrate metabolic process

Organism: Canis lupus familiaris
Source: Gene Ontology annotations
Aspect: biological process
Evidence codes: IBA biological aspect of ancestor; IEA electronic annotation

The chemical reactions and pathways involving carbohydrates, any of a group of organic compounds based of the general formula Cx(H2O)y.

Genes annotated directly: involved in, IEA (126):
GANAB, CASD1, HEXA, MYORG, MAN1A2, GBA2, HK2, GFPT1, ADPGK, MOGS, GLB1, GBE1, GLB1L, GPD1L, FUT2B, LOC480667, TALDO1, H6PD, GUSB, GK2, FUT2, GLA, SI, GFPT2, GNPDA2,
GBGT1, GLT6D1, B4GALT4, ABO, B4GALT6, HEXD, HKDC1, CHST3, KL, MGAM2, B4GALT7, LOC100685413, GNPDA1, MGAM, GAA, XYLB, IDUA, RENBP, GANC, PGM3, SLC3A2, FBP1, TKFC, MAN2C1, OVGP1,
KLB, GCK, A3GALT2, SHPK, B4GALT3, LCT, NPL, FUCA2, GLT6D2, SPATA20, YDJC, PGM2, LOC489707, MAN2A2, EDEM2, PYGB, B4GALT2, PHKA1, FBP2, HEXB, CHST1, MAN1C1, MAN1A1, HYAL4, A0A8I3N1E5,
PYGL, EDEM1, CHST2, MPI, GBA3, CS, SPAM1, PGLS, NAGA, PGM2L1, B4GALT1, CTBS, FUCA1, CHST7, HYAL6, IDNK, PGM1, ST6GAL2, MAN2B1, HK3, AGL, CHI3L1, FGGY, LANCL1, GGTA1,
GCKR, GK, SLC3A1, B4GALT5, GLT6D3, CHIA, LOC119873342, PYGM, TREH, LOC607396, PHKA2, LANCL3, GK5, HYAL1, LOC476397, CHID1, LOC606786, GPD1, MAN2A1, GALM, LANCL2, A0A8I3N174, PHKB, EDEM3, HK1,
LCTL

Genes annotated directly: involved in, IEA; IBA (5):
- PGM5 (phosphoglucomutase 5)
- RPE (ribulose-5-phosphate-3-epimerase)
- PGGHG (protein-glucosylgalactosylhydroxylysine glucosidase)
- LOC119881527 (pancreatic alpha-amylase-like)
- LOC119879923 (pancreatic alpha-amylase)

Genes annotated directly: involved in, IBA; IEA (4):
B3GAT1, B3GAT3, B3GAT2, SIAE

Further genes annotated to more specific terms (177):
A0A8I3MEA4 A0A8I3ML02 A0A8I3MN01 A0A8I3MNX6 A0A8I3N1E7 A0A8I3N362 A0A8I3N486 A0A8I3N5H2 A0A8I3N6A4 A0A8I3N6R7 A0A8I3NBV4 A0A8I3NQC7 A0A8I3NSX3 A0A8I3P2H8 A0A8I3P3Q2 A0A8I3P4M1 A0A8I3P6L0 A0A8I3P771 A0A8I3P8C1 A0A8I3P8S6 A0A8I3PH64 A0A8I3PHH5 A0A8I3PS87 A0A8I3PZE8 A0A8I3Q7R7
A0A8I3QBL2 A0A8I3QPR4 A0A8I3RTT0 A0A8I3RUK5 A0A8I3S0H7 A0A8I3S562 A0A8I3S9R2 ACADM ALDOA ALDOB ALDOC ANGPTL3 ATG12 ATG2A ATG2B ATG3 B3GALNT1 BPGM CBR2 CHST10 CHST11 CHST12 CHST13 CHST8 CHST9
COQ2 COQ3 CRTC2 CRY1 DCXR DERA DHDH ENO1 ENO2 ENO3 ENO4 ENOSF1 EPM2A EXT1 FBN1 FBN2 FBN3 FPGT FUOM FUT4 FUT9 G6PC1 G6PC2 G6PC3 G6PD
GALE GALK1 GALT GAPDH GAPDHS GDE1 GDPD1 GDPD2 GDPD3 GDPD4 GDPD5 GDPGP1 GNPTAB GOT1 GPCPD1 GPI GSK3B GSTO1 GSTO2 GULO GYG1 GYG2 GYS1 GYS2 HAS1
HAS2 HAS3 KCNJ11 KCNQ1 KHK LALBA LOC100683724 LOC100688969 LOC102151775 LOC102154094 LOC106558049 LOC106558132 LOC106560188 LOC119877479 LOC477441 LOC481849 LRP5 MGAT2 MPDU1 NANS NEU1 NEU2 NEU3 NEU4 NHLRC1
NR1D1 OAS1 OTOG OTOGL PC PCK1 PCK2 PFKL PFKM PFKP PGAM1 PGAM2 PGK1 PGK2 PGP PHKG1 PHKG2 PKLR PKM PMM1 PMM2 POMK PPARGC1A PPP1R3C PRKAG2
RB1CC1 RBKS RGN RPIA SLC25A11 SORD ST3GAL4 ST6GALNAC1 ST6GALNAC3 ST6GALNAC4 ST6GALNAC5 ST6GALNAC6 ST8SIA1 ST8SIA2 ST8SIA3 ST8SIA4 ST8SIA5 ST8SIA6 STBD1 TFAP2B TPI1 UCP2 UGP2 UXS1 WDR45B
WIPI1 WIPI2

Identifier: GO:0005975
Synonyms: carbohydrate metabolism
Parent terms: is a primary metabolic process
Child terms with annotated genes: polysaccharide metabolic process (38); monosaccharide metabolic process (90); hexitol metabolic process (1); glycerol metabolic process (18); oligosaccharide metabolic process (31); carbohydrate biosynthetic process (56); carbohydrate catabolic process (114); carbohydrate phosphorylation (11)
